Organism: Homo sapiens
Source: Enrichr library DSigDB
Set type: genes related to a drug: targets, kinase assay hits, perturbation signatures and literature links
Resource: http://tanlab.ucdenver.edu/DSigDB/DSigDBv1.0/

Genes (33):
- AHR (aryl hydrocarbon receptor)
- ASPM (assembly factor for spindle microtubules)
- BAX (BCL2 associated X, apoptosis regulator)
- BCL2 (BCL2 apoptosis regulator)
- BIRC5 (baculoviral IAP repeat containing 5)
- BRCA1 (BRCA1 DNA repair associated)
- CCNB1 (cyclin B1)
- CRP (C-reactive protein)
- CXCL8 (C-X-C motif chemokine ligand 8)
- CYP1A2 (cytochrome P450 family 1 subfamily A member 2)
- DDIT3 (DNA damage inducible transcript 3)
- EHMT2 (euchromatic histone lysine methyltransferase 2)
- GAPDH (glyceraldehyde-3-phosphate dehydrogenase)
- GNA15 (G protein subunit alpha 15)
- GNAI1 (G protein subunit alpha i1)
- GSR (glutathione-disulfide reductase)
- HSD17B10 (hydroxysteroid 17-beta dehydrogenase 10)
- IL1B (interleukin 1 beta)
- IL6 (interleukin 6)
- KIF23 (kinesin family member 23)
- MTHFR (methylenetetrahydrofolate reductase)
- MYC (MYC proto-oncogene, bHLH transcription factor)
- PARP1 (poly(ADP-ribose) polymerase 1)
- PLAGL1 (PLAG1 like zinc finger 1)
- PPARGC1A (PPARG coactivator 1 alpha)
- PRMT1 (protein arginine methyltransferase 1)
- RECQL (RecQ like helicase)
- RGS12 (regulator of G protein signaling 12)
- TAAR1 (trace amine associated receptor 1)
- TNF (tumor necrosis factor)
- TP53 (tumor protein p53)
- TRA (T cell receptor alpha locus)
- USP1 (ubiquitin specific peptidase 1)

Set: Riboflavine CTD 00006698
